GO term: progesterone secretion
Species: Bos taurus
Database: Gene Ontology annotations
Description: The regulated release of progesterone, a steroid hormone, by the corpus luteum of the ovary and by the placenta.
Identifier: GO:0042701
Parent terms: is a cellular process involved in reproduction in multicellular organism; is a ovulation cycle process; is a steroid hormone secretion; part of luteinization
Aspect: biological process
Evidence codes: IEA electronic annotation; ISS sequence or structural similarity

Genes annotated directly (1):
- INHBA (inhibin subunit beta A): involved in, ISS; IEA
